# cysteine-type endopeptidase activator activity

Organism: Gallus gallus
Source: Gene Ontology annotations
Aspect: molecular function
Evidence codes: IBA biological aspect of ancestor; IEA electronic annotation

Binds to and increases the activity of a cysteine-type endopeptidase.

Genes annotated directly (2):
- CARD8 (caspase recruitment domain family, member 8): enables, IBA
- HSPD1 (heat shock protein family D (Hsp60) member 1): enables, IEA

Identifier: GO:0140608
Parent terms: is a endopeptidase activator activity
